neuron projection
Sus scrofa, Gene Ontology annotations

A prolongation or process extending from a nerve cell, e.g. an axon or dendrite.

Identifier: GO:0043005
Synonyms: neuron process; neuron protrusion; neuronal cell projection
Parent terms: is a plasma membrane bounded cell projection
Child terms with annotated genes: axon (356); dendrite (343); stereocilium (35); neuron projection membrane (34); neuron projection terminus (58); neuron spine (89); kinocilium (8); cell body fiber (1); dendritic tree (343); photoreceptor cell cilium (79); neuron projection cytoplasm (51); proximal neuron projection (3)
Aspect: cellular component
Further genes annotated only to more specific terms: 622
Evidence codes: IBA biological aspect of ancestor; IEA electronic annotation; ISS sequence or structural similarity

Genes annotated directly (5):
- GHSR (growth hormone secretagogue receptor): located in, IEA; ISS
- GRP (gastrin releasing peptide): located in, ISS; IEA
- NMB (neuromedin B): located in, ISS; IEA
- PNLIPRP2 (pancreatic lipase related protein 2): located in, ISS; IEA
- SV2A (synaptic vesicle glycoprotein 2A): is active in, IBA; IEA

Genes annotated directly: is active in, IBA (70):
- A0A8W4F8D3
- ADCYAP1 (adenylate cyclase activating polypeptide 1)
- ANK1 (ankyrin 1)
- BBS2 (Bardet-Biedl syndrome 2)
- BBS7 (Bardet-Biedl syndrome 7)
- C9orf72 (C9orf72-SMCR8 complex subunit)
- CACNA1A (calcium voltage-gated channel subunit alpha1 A)
- CACNA1B (calcium voltage-gated channel subunit alpha1 B)
- CACNA1C (calcium voltage-gated channel subunit alpha1 C)
- CACNA1F (calcium voltage-gated channel subunit alpha1 F)
- CACNA1G (calcium voltage-gated channel subunit alpha1 G)
- CACNA1I (calcium voltage-gated channel subunit alpha1 I)
- CDH2 (cadherin 2)
- CHAT (choline O-acetyltransferase)
- CMKLR2 (chemerin chemokine-like receptor 2)
- CPEB2 (cytoplasmic polyadenylation element binding protein 2)
- CPEB4 (cytoplasmic polyadenylation element binding protein 4)
- CRHR1 (corticotropin releasing hormone receptor 1)
- CTHRC1 (collagen triple helix repeat containing 1)
- CYFIP2 (cytoplasmic FMR1 interacting protein 2)
- DTNBP1 (dystrobrevin binding protein 1)
- FAM3D (FAM3 metabolism regulating signaling molecule D)
- FXR1 (FMR1 autosomal homolog 1)
- FXR2 (FMR1 autosomal homolog 2)
- GIT1 (GIT ArfGAP 1)
- GPR149 (G protein-coupled receptor 149)
- IFT20 (intraflagellar transport 20)
- INPP5B (inositol polyphosphate-5-phosphatase B)
- INPP5J (inositol polyphosphate-5-phosphatase J)
- KCNN1 (potassium calcium-activated channel subfamily N member 1)
- KCNN3 (potassium calcium-activated channel subfamily N member 3)
- KIF17 (kinesin family member 17)
- L1CAM (L1 cell adhesion molecule)
- LOC100517462
- NCAM2 (neural cell adhesion molecule 2)
- NPBWR1 (neuropeptides B and W receptor 1)
- NPBWR2 (neuropeptides B and W receptor 2)
- NPY1R (neuropeptide Y receptor Y1)
- NRSN2 (neurensin 2)
- OCRL (OCRL inositol polyphosphate-5-phosphatase)
- OPRD1 (opioid receptor delta 1)
- OPRK1 (opioid receptor kappa 1)
- OPRL1 (opioid related nociceptin receptor 1)
- OPRM1 (opioid receptor mu 1)
- PCSK1 (proprotein convertase subtilisin/kexin type 1)
- PCSK2 (proprotein convertase subtilisin/kexin type 2)
- PTGS1 (prostaglandin-endoperoxide synthase 1)
- RELN (reelin)
- RGS11 (regulator of G protein signaling 11)
- RGS7BP (regulator of G protein signaling 7 binding protein)
- RGS9 (regulator of G protein signaling 9)
- RGS9BP (regulator of G protein signaling 9 binding protein)
- RIC3 (RIC3 acetylcholine receptor chaperone)
- RPH3A (rabphilin 3A)
- RTN2 (reticulon 2)
- RTN4 (reticulon 4)
- SSTR1 (somatostatin receptor 1)
- SSTR3 (somatostatin receptor 3)
- SSTR5 (somatostatin receptor 5)
- STAU2 (staufen double-stranded RNA binding protein 2)
- STMN1 (stathmin 1)
- STMN3 (stathmin 3)
- STMN4 (stathmin 4)
- STMND1 (stathmin domain containing 1)
- TENM1 (teneurin transmembrane protein 1)
- TENM2 (teneurin transmembrane protein 2)
- TENM3 (teneurin transmembrane protein 3)
- TENM4 (teneurin transmembrane protein 4)
- TPH1 (tryptophan hydroxylase 1)
- VSIG10 (V-set and immunoglobulin domain containing 10)

Genes annotated directly: located in, IEA (96):
A0A286ZWZ6, ABI1, AMIGO1, ANKS1A, APP, ATCAY, ATF4, ATP13A2, AURKA, CDC42, CDH13, CDK5R1, CIB1, CLN3, CLSTN1, CNR2, CNTN2, DBN1, DCTN1, DCX, DIAPH1, DIP2A, DIP2B, DLG2, DLG3,
DLG4, DNAAF4, DVL1, EPHA8, FLRT1, FRMD7, GABBR2, GLRA1, GNA12, GPR158, GPR179, GRIN2A, GRIN3A, GRM1, GRM2, GRM3, HDAC6, IQGAP1, KIF3C, KIF5B, KIF5C, LRRK2, MACO1, MAP2, MAP7D2,
MAPK8IP1, MARK4, MAST1, MECP2, MPST, MYO10, MYO1D, NCDN, NEFL, NEU4, NF2, NOTCH3, NRP1, P2RX3, PARK7, PI4K2A, PLPPR1, POU4F1, PPP2R1A, PRKN, PSEN1, PTPRF, RAB13, RAB21, RAB39B,
RAP1A, RAP1GAP2, RNF112, RTN4R, SHANK1, SLC12A2, SLC1A3, SLC32A1, SLC6A3, SPINK2, STAU1, STX4, SYP, SYT1, SYT5, TAOK2, TH, TNN, TRPV1, UFL1, WDR47

Genes annotated directly: is active in, IBA | located in, IEA (15):
- LIMK1 (LIM domain kinase 1)
- DLG1 (discs large MAGUK scaffold protein 1)
- SLC6A4 (solute carrier family 6 member 4)
- NPY5R (neuropeptide Y receptor Y5)
- NRSN1 (neurensin 1)
- KLHL14 (kelch like family member 14)
- FMR1 (Fragile X messenger ribonucleoprotein 1)
- CPEB3 (cytoplasmic polyadenylation element binding protein 3)
- SLC12A5 (solute carrier family 12 member 5)
- RAC3 (Rac family small GTPase 3)
- PTGS2 (prostaglandin-endoperoxide synthase 2)
- PACRG (parkin coregulated)
- TPH2 (tryptophan hydroxylase 2)
- STMN2 (stathmin 2)
- ANKRD27 (ankyrin repeat domain 27)

Genes annotated directly: is active in, IEA (4):
- CD2AP (CD2 associated protein)
- VPS13A (vacuolar protein sorting 13 homolog A)
- NPR2 (natriuretic peptide receptor 2)
- KCNQ1 (potassium voltage-gated channel subfamily Q member 1)
